cytosolic ciliogenesis
Drosophila melanogaster, Gene Ontology annotations

The process in which an axoneme is exposed entirely or partially to the cytoplasm or by which the cytoplasmic portion is assembled or extended. Cytosolic ciliogenesis can occur following compartmentalized ciliogenesis, in which the cilium is formed within a compartment separated from the cytoplasm.

Identifier: GO:0061824
Parent terms: is a cilium assembly
Aspect: biological process
Evidence codes: IBA biological aspect of ancestor; IDA direct assay; IMP mutant phenotype

Genes annotated directly (3):
- Cep290 (Centrosomal protein 290kDa): involved in, IDA PMID:25447994
- CG34133 (uncharacterized protein): involved in, IBA
- twy (twitchy): involved in, IMP PMID:34357392
